GO term: gastrin receptor activity
Species: Drosophila melanogaster
Database: Gene Ontology annotations
Description: Combining with gastrin and transmitting the signal across the membrane by activating an associated G-protein to initiate a change in cell activity.
Identifier: GO:0015054
Parent terms: is a G protein-coupled peptide receptor activity
Aspect: molecular function
Evidence codes: IDA direct assay; IEA electronic annotation

Genes annotated directly (2):
- CCKLR-17D1 (Cholecystokinin-like receptor at 17D1): enables, IEA
- CCKLR-17D3 (Cholecystokinin-like receptor at 17D3): enables, IEA

Shown not to apply (1):
- CCKLR-17D1 : enables, IDA PMID:11846406
